Relations of Homo sapiens ZBTB24 in curated interaction databases, through Pathway Commons

ZBTB24 interacts with ABT1 (BioGRID) [PMID 33961781]; ADARB1 (BioGRID) [PMID 33961781]; ANOS1 (BioGRID) [PMID 33961781]; BACH1 (BioGRID) [PMID 33961781]; BACH2 (IntAct/BioGRID) [PMID 32296183, 33961781]; BAX (BioGRID) [PMID 19074440]; BCL11A (IntAct/BioGRID) [PMID 25416956]; BLZF1 (IntAct/BioGRID) [PMID 25416956, 31515488, 32296183]; CALM1 (BioGRID) [PMID 15840729]; CALM2 (BioGRID) [PMID 15840729]; CALM3 (BioGRID) [PMID 15840729]; CBX6 (BioGRID) [PMID 33961781]; CCDC136 (BioGRID) [PMID 32296183]; CCDC140 (BioGRID) [PMID 33961781]; CCNDBP1 (IntAct/BioGRID) [PMID 25416956]; CDA (IntAct/BioGRID) [PMID 25416956, 32296183]; CEP70 (IntAct/BioGRID) [PMID 25416956, 32296183]; CEP76 (IntAct/BioGRID) [PMID 25416956, 32296183]; CIC (BioGRID) [PMID 29844126]; CUL3 (IntAct) [PMID 30190310]; DDHD1 (IntAct/BioGRID) [PMID 32296183]; DMWD (IntAct) [PMID 32814053]; DNM1L (BioGRID) [PMID 19074440]; DNMT3B (BioGRID) [PMID 30085123]; DVL3 (IntAct/BioGRID) [PMID 32296183].
ZBTB24 interacts with E4F1 (IntAct/BioGRID) [PMID 28514442, 33961781]; FCHO1 (IntAct/BioGRID) [PMID 32296183]; FGF17 (BioGRID) [PMID 33961781]; GLI4 (BioGRID) [PMID 33961781]; GMCL1 (IntAct/BioGRID) [PMID 32296183]; GOLGA6L9 (IntAct/BioGRID) [PMID 32296183]; GRN (IntAct) [PMID 32814053]; H2AB2 (BioGRID) [PMID 33961781]; H2AB3 (BioGRID) [PMID 33961781]; H2AX (IntAct/BioGRID) [PMID 28514442, 33961781]; H2BC10 (IntAct/BioGRID) [PMID 25281560]; H2BC4 (IntAct/BioGRID) [PMID 25281560]; H2BC6 (IntAct/BioGRID) [PMID 25281560]; H2BC7 (IntAct/BioGRID) [PMID 25281560]; H2BC8 (IntAct/BioGRID) [PMID 25281560]; H3C1 (BioGRID) [PMID 32865561, 36089195]; H3C10 (BioGRID) [PMID 32865561, 36089195]; H3C11 (BioGRID) [PMID 32865561, 36089195]; H3C12 (BioGRID) [PMID 32865561, 36089195]; H3C2 (BioGRID) [PMID 32865561, 36089195]; H3C3 (BioGRID) [PMID 32865561, 36089195]; H3C4 (BioGRID) [PMID 32865561, 36089195]; H3C6 (BioGRID) [PMID 32865561, 36089195]; H3C7 (BioGRID) [PMID 32865561, 36089195]; H3C8 (BioGRID) [PMID 32865561, 36089195].
ZBTB24 interacts with HMBOX1 (IntAct/BioGRID) [PMID 25416956]; HTT (IntAct) [PMID 32814053]; INTS12 (BioGRID) [PMID 33961781]; KDM1A (IntAct/BioGRID) [PMID 23455924]; KIF1B (IntAct) [PMID 32814053]; KLF15 (IntAct/BioGRID) [PMID 25416956, 29892012, 31515488, 32296183]; KLHL14 (BioGRID) [PMID 33961781]; KPNA3 (IntAct/BioGRID) [PMID 25416956]; KRR1 (BioGRID) [PMID 33961781]; KRT40 (IntAct/BioGRID) [PMID 25416956]; KRTAP10-1 (BioGRID) [PMID 25416956]; KRTAP10-3 (BioGRID) [PMID 25416956]; KRTAP10-5 (IntAct/BioGRID) [PMID 25416956]; KRTAP10-6 (IntAct/BioGRID) [PMID 32296183]; KRTAP10-7 (IntAct/BioGRID) [PMID 25416956]; KRTAP10-8 (IntAct/BioGRID) [PMID 25416956, 32296183]; KRTAP10-9 (IntAct/BioGRID) [PMID 25416956]; KRTAP2-3 (BioGRID) [PMID 32296183]; KRTAP2-4 (IntAct/BioGRID) [PMID 32296183]; KRTAP4-2 (IntAct/BioGRID) [PMID 25416956]; KRTAP5-9 (IntAct/BioGRID) [PMID 25416956]; LDOC1 (IntAct/BioGRID) [PMID 25416956, 31515488, 32296183]; LHX8 (IntAct/BioGRID) [PMID 32296183]; LIN28B (BioGRID) [PMID 33961781]; LLPH (BioGRID) [PMID 33961781].
ZBTB24 interacts with LNX1 (IntAct/BioGRID) [PMID 32296183]; LRRC18 (IntAct/BioGRID) [PMID 32296183]; LTBP2 (BioGRID) [PMID 33961781]; MAFG (BioGRID) [PMID 33961781]; MAFK (BioGRID) [PMID 33961781]; MCIDAS (IntAct/BioGRID) [PMID 32296183]; MDFI (IntAct/BioGRID/HPRD) [PMID 16189514, 19060904, 25416956, 32296183]; MID2 (IntAct/BioGRID) [PMID 25416956, 32296183]; MN1 (BioGRID) [PMID 31839203]; MRPS7 (BioGRID) [PMID 24981860]; MTUS2 (IntAct) [PMID 30886144]; NFE2L2 (IntAct/BioGRID) [PMID 32911434]; NOL12 (BioGRID) [PMID 26186194]; NOTCH2 (BioGRID) [PMID 33961781]; NPM3 (BioGRID) [PMID 33961781]; NT5C2 (BioGRID) [PMID 33961781]; NXN (BioGRID) [PMID 33961781]; OASL (BioGRID) [PMID 33961781]; PARP1 (BioGRID) [PMID 32865561]; PASK (BioGRID) [PMID 24778252]; PATZ1 (BioGRID) [PMID 33961781]; PDE4DIP (IntAct/BioGRID) [PMID 32296183]; PHC2 (IntAct/BioGRID) [PMID 25416956]; PICK1 (IntAct/BioGRID) [PMID 32296183]; PIK3R4 (IntAct/BioGRID) [PMID 30021884].
ZBTB24 interacts with POGZ (IntAct/BioGRID) [PMID 25416956, 32296183]; POU6F2 (IntAct/BioGRID) [PMID 32296183]; PPAN (IntAct/BioGRID) [PMID 28514442, 33961781]; PRKN (IntAct) [PMID 32814053]; PRKRA (BioGRID) [PMID 33961781]; PRMT7 (IntAct/BioGRID) [PMID 23455924]; PRR11 (IntAct/BioGRID) [PMID 26186194, 28514442, 33961781]; PUM3 (IntAct/BioGRID) [PMID 28514442]; RALY (IntAct/BioGRID) [PMID 32296183]; RBM10 (IntAct/BioGRID) [PMID 26871637]; RBM19 (BioGRID) [PMID 33961781]; RBM4 (IntAct/BioGRID) [PMID 28514442]; REXO4 (BioGRID) [PMID 24981860, 33961781]; RIN3 (IntAct/BioGRID) [PMID 25814554]; RNF11 (IntAct) [PMID 32814053]; RPL10 (BioGRID) [PMID 33961781]; RPL13 (BioGRID) [PMID 33961781]; RPL14 (IntAct/BioGRID) [PMID 26186194, 28514442, 33961781]; RPL17 (BioGRID) [PMID 33961781]; RPL19 (BioGRID) [PMID 33961781]; RPL22 (BioGRID) [PMID 33961781]; RPL31 (BioGRID) [PMID 33961781]; RPL36 (BioGRID) [PMID 33961781]; RPL7 (IntAct/BioGRID) [PMID 28514442, 33961781]; RPL7A (BioGRID) [PMID 33961781].
ZBTB24 interacts with RPL7L1 (BioGRID) [PMID 33961781]; RPL8 (IntAct/BioGRID) [PMID 28514442, 33961781]; RPS10 (BioGRID) [PMID 33961781]; RPS14 (IntAct/BioGRID) [PMID 28514442, 33961781]; RPS16 (BioGRID) [PMID 33961781]; RPS19 (BioGRID) [PMID 33961781]; RPS3 (BioGRID) [PMID 33961781]; RPS6 (BioGRID) [PMID 33961781]; RPS8 (IntAct/BioGRID) [PMID 28514442, 33961781]; RPS9 (BioGRID) [PMID 33961781]; RPSA2 (BioGRID) [PMID 33961781]; SATB2 (BioGRID) [PMID 33961781]; SNCA (IntAct) [PMID 32814053]; SPMIP2 (IntAct/BioGRID) [PMID 32296183]; SPRED1 (IntAct) [PMID 32814053]; SRSF1 (BioGRID) [PMID 33961781]; SRSF4 (BioGRID) [PMID 33961781]; SRSF5 (BioGRID) [PMID 33961781]; SRSF6 (BioGRID) [PMID 33961781]; SSX2IP (IntAct/BioGRID) [PMID 25416956]; STK24 (BioGRID) [PMID 17353931]; SUV39H1 (IntAct/BioGRID) [PMID 23455924]; TARDBP (IntAct) [PMID 32814053]; TFAM (BioGRID) [PMID 24981860]; TLE5 (IntAct/BioGRID) [PMID 25416956, 32296183].
ZBTB24 interacts with TMEM121 (IntAct/BioGRID) [PMID 32296183]; TMEM214 (BioGRID) [PMID 33961781]; TRAF2 (IntAct/BioGRID) [PMID 32296183]; TRIM37 (IntAct/BioGRID) [PMID 32296183]; TRIM41 (IntAct/BioGRID) [PMID 25416956, 32296183]; TSC1 (IntAct) [PMID 32814053]; TSC22D4 (IntAct/BioGRID) [PMID 25416956, 32296183]; TSGA10 (IntAct/BioGRID) [PMID 25416956]; TSPYL2 (IntAct/BioGRID) [PMID 32296183]; UFL1 (BioGRID) [PMID 32807901]; WFS1 (IntAct) [PMID 32814053]; YBX2 (BioGRID) [PMID 33961781]; ZBTB3 (BioGRID) [PMID 33961781]; ZBTB34 (BioGRID) [PMID 33961781]; ZBTB43 (IntAct/BioGRID) [PMID 25416956]; ZBTB47 (BioGRID) [PMID 33961781]; ZBTB48 (IntAct/BioGRID) [PMID 28514442, 33961781]; ZBTB8A (IntAct/BioGRID) [PMID 25416956, 32296183]; ZBTB9 (IntAct/BioGRID) [PMID 32296183]; ZMYM6 (IntAct/BioGRID) [PMID 32296183]; ZNF169 (IntAct/BioGRID) [PMID 28514442, 33961781]; ZNF324B (IntAct/BioGRID) [PMID 28514442]; ZNF346 (BioGRID) [PMID 33961781]; ZNF467 (BioGRID) [PMID 33961781]; ZNF512 (IntAct/BioGRID) [PMID 28514442].
ZBTB24 interacts with ZNF526 (IntAct/BioGRID) [PMID 32296183]; ZNF639 (IntAct/BioGRID) [PMID 32296183]; ZNF668 (BioGRID) [PMID 33961781]; ZNF71 (IntAct/BioGRID) [PMID 28514442, 32296183, 33961781]; ZNF79 (IntAct/BioGRID) [PMID 32296183]; ZNF792 (IntAct/BioGRID) [PMID 32296183]; ZNF837 (IntAct/BioGRID) [PMID 32296183]; ZRANB1 (IntAct/BioGRID) [PMID 32296183].